Gene list: PMC5189935-pmed.1002201.s013.xlsx-HR-HER2- Deletion-14Q11 2 ERBB2
Species: Homo sapiens
Database: Enrichr library Rummagene kinases
Study: PMC5189935
Set type: gene sets mined from supplementary tables of open-access papers
Resource: https://rummagene.com/

Genes (575):
ABCD4, ABHD12B, ABHD4, ACIN1, ACOT1, ACOT2, ACOT4, ACOT6, ACTN1, ACTR10, ACYP1, ADAM20, ADAM21, ADCK1, ADCY4, ADSS1, AHNAK2, AHSA1, AJUBA, AK7, AKAP5, AKAP6, AKT1, ALDH6A1, ALKBH1,
AMN, ANG, ANGEL1, ANKRD9, AP1G2, AP4S1, AP5M1, APEX1, AREL1, ARF6, ARG2, ARHGAP5, ARHGEF40, ARID4A, ARMH4, ASB2, ASPG, ATG14, ATG2B, ATL1, ATP5MJ, ATP6V1D, ATXN3, BAG5, BATF,
BAZ1A, BBOF1, BCL11B, BCL2L2, BDKRB1, BDKRB2, BEGAIN, BMP4, BRF1, BRMS1L, BTBD6, BTBD7, CALM1, CARMIL3, CATSPERB, CBLN3, CCDC175, CCDC177, CCDC196, CCDC198, CCDC85C, CCDC88C, CCNB1IP1, CCNK, CDC42BPB,
CDC50B, CDCA4, CDH24, CDKL1, CDKN3, CEBPE, CEP128, CEP170B, CFL2, CGRRF1, CHD8, CHGA, CHURC1, CHURC1-FNTB, CIDEB, CINP, CIPC, CKB, CLBA1, CLEC14A, CLMN, CMA1, CMTM5, CNIH1, COA8,
COCH, COQ6, COX16, COX8C, CPNE6, CPSF2, CRIP1, CRIP2, CTAGE1, CTAGE15, CTAGE4, CTAGE6, CTAGE8, CTAGE9, CTSG, CYP46A1, DAAM1, DACT1, DAD1, DCAF11, DCAF4, DCAF4L1, DCAF4L2, DCAF5, DDHD1,
DDX24, DEGS2, DGLUCY, DHRS1, DHRS2, DHRS4, DHRS4L1, DHRS4L2, DHRS7, DICER1, DIO2, DIO3, DLGAP5, DLK1, DLST, DMAC2L, DNAAF2, DNAL1, DPF3, DTD2, DYNC1H1, EAPP, EDDM3A, EDDM3B, EFCAB11,
EFS, EGLN3, EIF2B2, EIF2S1, EIF5, EMC9, EML1, EML5, ENTPD5, ERG28, ERH, ERO1A, ESR2, ESRRB, EVL, EXD2, EXOC3L4, EXOC5, FAM161B, FAM177A1, FAM181A, FANCM, FBLN5, FBXO33, FBXO34,
FCF1, FERMT2, FITM1, FKBP3, FLRT2, FLVCR2, FNTB, FOS, FOXA1, FOXG1, FOXN3, FRMD6, FSCB, FUT8, G2E3, GALC, GALNT16, GARIN2, GCH1, GEMIN2, GLRX5, GMFB, GMPR2, GNG2, GNPNAT1,
GOLGA5, GON7, GPATCH2L, GPHB5, GPHN, GPR132, GPR135, GPR137C, GPR33, GPR65, GPR68, GPX2, GSC, GSKIP, GSTZ1, GTF2A1, GZMB, GZMH, HAUS4, HEATR4, HEATR5A, HECTD1, HHIPL1, HIF1A, HNRNPC,
HNRNPCL1, HNRNPCL2, HNRNPCL4, HOMEZ, HSP90AA1, HSP90AA4P, HSPA2, IFI27, IFI27L1, IFI27L2, IFT43, IL25, INF2, INSM2, IPO4, IRF2BPL, IRF9, ISCA2, ISM2, ITPK1, JAG2, JDP2, JKAMP, JPH4, KCNH5,
KCNK10, KCNK13, KHNYN, KIAA0586, KIF26A, KLC1, KLHDC1, KLHDC2, KLHL28, KLHL33, KTN1, L2HGDH, L3HYPDH, LGALS3, LGMN, LIN52, LRFN5, LRP10, LRR1, LRRC74A, LTB4R, LTB4R2, LTBP2, LYSET, MAP3K9,
MAP4K5, MAPK1IP1L, MARK3, MAX, MBIP, MDGA2, MDP1, MED6, METTL17, METTL3, MGAT2, MIA2, MIDEAS, MIPOL1, MIS18BP1, MLH3, MMP14, MNAT1, MOAP1, MOK, MRPL52, MTA1, MTHFD1, MYH6, MYH7,
NAA30, NDRG2, NDUFB1, NEDD8, NEK9, NEMF, NFATC4, NFKBIA, NGB, NGDN, NID2, NIN, NKX2-1, NKX2-8, NOP9, NOVA1, NOXRED1, NPAS3, NPC2, NRDE2, NRL, NRXN3, NUBPL, NUDT14, NUMB,
NYNRIN, OR10G2, OR10G3, OR11G2, OR11H4, OR11H6, OR4E2, OR4K1, OR4K15, OR4K2, OR4K5, OR4L1, OR4M1, OR4M2, OR4M2B, OR4N5, OR4Q3, OR5AU1, OR6S1, OSGEP, OTUB2, OTX2, OXA1L, PABPN1, PACS2,
PALS1, PAPLN, PAPOLA, PARP2, PAX9, PCK2, PCNX1, PCNX4, PELI2, PGF, PIGH, PIP4P1, PLD4, PLEK2, PLEKHD1, PLEKHG3, PLEKHH1, PNMA1, PNN, PNP, POLE2, POMT2, PPM1A, PPP1R13B, PPP1R36,
PPP1R3E, PPP2R3C, PPP2R5C, PPP2R5E, PPP4R3A, PPP4R4, PRIMA1, PRKCH, PRKD1, PRMT5, PRORP, PROX2, PRPF39, PSEN1, PSMA3, PSMA6, PSMB11, PSMB5, PSMC1, PSMC6, PSME1, PSME2, PTGDR, PTGER2, PTGR2,
PTPN21, PYGL, RAB15, RAB2B, RABGGTA, RAD51B, RALGAPA1, RBM25, RCOR1, RDH11, RDH12, REC8, REM2, RGS6, RHOJ, RIN3, RIOX1, RIPK3, RNASE1, RNASE10, RNASE11, RNASE12, RNASE13, RNASE2, RNASE3,
RNASE4, RNASE6, RNASE9, RNF31, RPGRIP1, RPL10L, RPL36A, RPL36AL, RPS29, RPS6KA5, RPS6KL1, RTL1, RTN1, RTRAF, SALL2, SAMD15, SAMD4A, SAV1, SCFD1, SDR39U1, SEC23A, SEL1L, SERPINA1, SERPINA10, SERPINA11,
SERPINA12, SERPINA3, SERPINA5, SERPINA6, SERPINA9, SETD3, SGPP1, SIPA1L1, SIVA1, SIX1, SIX4, SIX6, SLC10A1, SLC22A17, SLC24A4, SLC25A21, SLC25A29, SLC25A47, SLC35F4, SLC38A6, SLC39A2, SLC39A9, SLC7A7, SLC7A8, SLC8A3,
SLIRP, SMOC1, SNAPC1, SNW1, SNX6, SOCS4, SOS2, SPATA7, SPTB, SPTLC2, SPTSSA, SRP54, SRSF5, SSTR1, STON2, STRN3, STXBP6, STYX, SUPT16H, SUSD6, SYNDIG1L, SYNE2, SYNE3, SYNJ2BP, SYT16,
TBPL2, TC2N, TCL1A, TCL1B, TDP1, TDRD9, TECPR2, TEDC1, TEP1, TEX22, TGFB3, TGM1, THTPA, TIMM9, TINF2, TM9SF1, TMED10, TMED8, TMEM121, TMEM179, TMEM229B, TMEM253, TMEM260, TMEM63C, TMX1,
TNFAIP2, TOGARAM1, TOMM20L, TOX4, TPPP2, TRAF3, TRAPPC6B, TRIM9, TRIP11, TRMT5, TRMT61A, TSHR, TSSK4, TTC5, TTC7B, TTC8, TTC9, TTLL5, TXNDC16, UBR7, UNC79, VASH1, VCPKMT, VIPAS39, VRK1,
VRTN, VSX2, VTI1B, WARS1, WDHD1, WDR20, WDR25, WDR89, XRCC3, YLPM1, YY1, ZBTB1, ZBTB25, ZBTB42, ZC2HC1C, ZC3H14, ZDHHC22, ZFHX2, ZFP36L1, ZFYVE1, ZFYVE21, ZFYVE26, ZNF219, ZNF410, ZNF839
